# putrescine biosynthesis I

Organism: Homo sapiens
Source: HumanCyc, ConsensusPathDB

Genes (1):
- ODC1 (ornithine decarboxylase 1)
